# inhibitory MHC class I receptor activity

Organism: Sus scrofa
Source: Gene Ontology annotations
Aspect: molecular function
Evidence codes: IBA biological aspect of ancestor

Combining with a MHC class I protein complex to mediate signaling that inhibits activation of a lymphocyte.

Genes annotated directly: enables, IBA (17):
A0A287B4M8 A0A287BRI2 A0A5G2QE87 A0A5G2QUX3 A0A8W4F8F6 F1RNG5 I3LCM1 I3LD26 I3LPG1 LOC100511639 LOC100517285 LOC100521529 LOC100522225 LOC100525227 LOC100622460 LOC100624191 PIGE-108A11.3

Identifier: GO:0032396
Parent terms: is a MHC class I receptor activity
